# Myb (Myb proto-oncogene, transcription factor)

Organism: Mus musculus
Source: TransmiR v3, ChIP-seq

Level 1: binding at a predicted promoter (46):
mmu-mir-101c, mmu-mir-12193, mmu-mir-12201, mmu-mir-12206, mmu-mir-142b, mmu-mir-144, mmu-mir-146b, mmu-mir-17, mmu-mir-18a, mmu-mir-1927, mmu-mir-1956, mmu-mir-1962, mmu-mir-19a, mmu-mir-19b-1, mmu-mir-20a, mmu-mir-3064, mmu-mir-3103, mmu-mir-3473f, mmu-mir-350, mmu-mir-451a, mmu-mir-5128, mmu-mir-5627, mmu-mir-6236, mmu-mir-6244, mmu-mir-6376,
mmu-mir-652, mmu-mir-677, mmu-mir-6913, mmu-mir-6921, mmu-mir-6922, mmu-mir-6930, mmu-mir-6947, mmu-mir-6955, mmu-mir-6980, mmu-mir-6981, mmu-mir-702, mmu-mir-7036b, mmu-mir-7037, mmu-mir-706, mmu-mir-7063, mmu-mir-7073, mmu-mir-7084, mmu-mir-7655, mmu-mir-7667, mmu-mir-7687, mmu-mir-92a-1

Level 2: binding at a promoter supported by high-throughput data (32):
mmu-mir-106b, mmu-mir-1306, mmu-mir-15b, mmu-mir-16-2, mmu-mir-191, mmu-mir-1966, mmu-mir-1967, mmu-mir-25, mmu-mir-324, mmu-mir-343, mmu-mir-3618, mmu-mir-425, mmu-mir-486a, mmu-mir-6418, mmu-mir-6903, mmu-mir-6907, mmu-mir-6910, mmu-mir-6911, mmu-mir-693, mmu-mir-6952, mmu-mir-6966, mmu-mir-6987, mmu-mir-7024, mmu-mir-7026, mmu-mir-7028,
mmu-mir-7052, mmu-mir-707, mmu-mir-7082, mmu-mir-7237, mmu-mir-7647, mmu-mir-7674, mmu-mir-93
